Organism: Homo sapiens
Source: Harmonizome dataset DISEASES Text-mining Gene-Disease Association Evidence Scores
Set type: disease
Association: gene-disease associations from automated text-mining of biomedical literature
Measurement: association by text-mining

Genes (110):
- SPACA9 (sperm acrosome associated 9)
- HEPACAM (hepatic and glial cell adhesion molecule)
- LAMC3 (laminin subunit gamma 3)
- RBX1 (ring-box 1)
- RNF20 (ring finger protein 20)
- PCDH10 (protocadherin 10)
- TP53 (tumor protein p53)
- UPK2 (uroplakin 2)
- CAPN9 (calpain 9)
- RSF1 (remodeling and spacing factor 1)
- PCDH17 (protocadherin 17)
- RFXANK (regulatory factor X associated ankyrin containing protein)
- CDH13 (cadherin 13)
- CDH1 (cadherin 1)
- NTNG2 (netrin G2)
- UCA1 (urothelial cancer associated 1)
- ZNF384 (zinc finger protein 384)
- BIRC7 (baculoviral IAP repeat containing 7)
- SRL (sarcalumenin)
- SLC39A8 (solute carrier family 39 member 8)
- FOXQ1 (forkhead box Q1)
- LDHB (lactate dehydrogenase B)
- SPR (sepiapterin reductase)
- BIRC5 (baculoviral IAP repeat containing 5)
- TPM4 (tropomyosin 4)
- HOXA13 (homeobox A13)
- DAB2IP (DAB2 interacting protein)
- PAK1 (p21 (RAC1) activated kinase 1)
- KRT20 (keratin 20)
- ZNF135 (zinc finger protein 135)
- CD1A (CD1a molecule)
- ADAM28 (ADAM metallopeptidase domain 28)
- PTGS2 (prostaglandin-endoperoxide synthase 2)
- ILK (integrin linked kinase)
- MUC7 (mucin 7, secreted)
- HAS3 (hyaluronan synthase 3)
- VEGFC (vascular endothelial growth factor C)
- CCND1 (cyclin D1)
- COX4I1 (cytochrome c oxidase subunit 4I1)
- FLOT1 (flotillin 1)
- HOXA5 (homeobox A5)
- PLK2 (polo like kinase 2)
- SEPTIN4 (septin 4)
- TPBG (trophoblast glycoprotein)
- PCYT1A (phosphate cytidylyltransferase 1A, choline)
- ACLY (ATP citrate lyase)
- IL23R (interleukin 23 receptor)
- KIF11 (kinesin family member 11)
- FGF3 (fibroblast growth factor 3)
- TNFRSF6B (TNF receptor superfamily member 6b)
- MAGEA4 (MAGE family member A4)
- EPAS1 (endothelial PAS domain protein 1)
- SPAG9 (sperm associated antigen 9)
- UPK3A (uroplakin 3A)
- GSTP1 (glutathione S-transferase pi 1)
- CUL1 (cullin 1)
- DHDH (dihydrodiol dehydrogenase)
- KRT7 (keratin 7)
- MMP2 (matrix metallopeptidase 2)
- RB1 (RB transcriptional corepressor 1)
- HAS2 (hyaluronan synthase 2)
- KRT19 (keratin 19)
- POU5F1 (POU class 5 homeobox 1)
- KLK3 (kallikrein related peptidase 3)
- MAGEA1 (MAGE family member A1)
- MMP9 (matrix metallopeptidase 9)
- WARS1 (tryptophanyl-tRNA synthetase 1)
- WWOX (WW domain containing oxidoreductase)
- ERCC2 (ERCC excision repair 2, TFIIH core complex helicase subunit)
- MUC1 (mucin 1, cell surface associated)
- IGFBP5 (insulin like growth factor binding protein 5)
- MCRIP2 (MAPK regulated corepressor interacting protein 2)
- CCNB1 (cyclin B1)
- FASLG (Fas ligand)
- TGFBR1 (transforming growth factor beta receptor 1)
- FSCN3 (fascin actin-bundling protein 3)
- DLK1 (delta like non-canonical Notch ligand 1)
- PTS (6-pyruvoyltetrahydropterin synthase)
- P4HB (prolyl 4-hydroxylase subunit beta)
- FSCN2 (fascin actin-bundling protein 2, retinal)
- CASP3 (caspase 3)
- CCNE1 (cyclin E1)
- SLC2A1 (solute carrier family 2 member 1)
- NTN1 (netrin 1)
- CDKN1B (cyclin dependent kinase inhibitor 1B)
- CYP2A6 (cytochrome P450 family 2 subfamily A member 6)
- TERT (telomerase reverse transcriptase)
- MMP10 (matrix metallopeptidase 10)
- FGF4 (fibroblast growth factor 4)
- GLI2 (GLI family zinc finger 2)
- SKP1 (S-phase kinase associated protein 1)
- GCH1 (GTP cyclohydrolase 1)
- HAS1 (hyaluronan synthase 1)
- DAPK1 (death associated protein kinase 1)
- GP5 (glycoprotein V platelet)
- CDC25C (cell division cycle 25C)
- GSTM1 (glutathione S-transferase mu 1)
- PTEN (phosphatase and tensin homolog)
- CFB (complement factor B)
- BCL2 (BCL2 apoptosis regulator)
- PRDX5 (peroxiredoxin 5)
- PLK1 (polo like kinase 1)
- ANXA1 (annexin A1)
- JAG1 (jagged canonical Notch ligand 1)
- EIF4EBP1 (eukaryotic translation initiation factor 4E binding protein 1)
- GPC3 (glypican 3)
- NOTCH1 (notch receptor 1)
- DLL1 (delta like canonical Notch ligand 1)
- CDH2 (cadherin 2)
- SRC (SRC proto-oncogene, non-receptor tyrosine kinase)

Gene set: bladder transitional cell carcinoma
A bladder carcinoma that has_material_basis_in transitional cells located_in the lining of the bladder. (Human Disease Ontology, DOID_4006)
